Signature: Colon_Glebov03_49genes
Species: Homo sapiens
Database: GeneSigDB
Description: Table 1. Genes that show more than three-fold differences in expression in ascending versus descending adult colon *L:AT  ratio of descending colon to ascending colon.
Tissue: Colon
Study organism: Human
Platform: Custom cDNA Array
Source paper: PMID 12917207, Table11

Genes (26):
ANPEP, APOBEC1, CCN1, EFEMP1, EIF5, HMGCS2, HNRNPDL, HOXB13, HOXB6, HSPA8, MAFG, MAPKAPK5-AS1, MEP1B, MYL5, POSTN, RPL38, S100A4, SEPTIN9, SLC16A1, SMO, SPINK5, SSBP4, ST6GALNAC6, TMEM164, TPT1,
ZFX
